regulation of protein localization to adherens junction
Rattus norvegicus, Gene Ontology annotations

Any process that modulates the frequency, rate or extent of protein localization to adherens junction. An adherens junction is a cell-cell junction composed of the epithelial cadherin-catenin complex at which the cytoplasmic face of the plasma membrane is attached to actin filaments.

Identifier: GO:1904702
Synonyms: regulation of protein localisation in cell-cell adherens junction; regulation of protein localisation to cell-cell adherens junction; regulation of protein localization in cell-cell adherens junction
Parent terms: is a regulation of protein localization to cell-cell junction
Regulates: regulates protein localization to adherens junction
Child terms with annotated genes: positive regulation of protein localization to adherens junction (1)
Aspect: biological process
Evidence codes: ISO sequence orthology

Genes annotated directly (1):
- Vcl (vinculin): involved in, ISO

Further genes annotated to more specific terms (1):
Dsg3
